Organism: Candida parapsilosis CDC317
Source: Gene Ontology annotations
Aspect: molecular function
Evidence codes: IEA electronic annotation

Genes annotated directly (2):
- RBT7 (Rbt7p): enables, IEA
- CPAR2_101030 (uncharacterized protein): enables, IEA

GO term: ribonuclease T2 activity
Catalysis of the reaction: a ribonucleotidyl-ribonucleotide-RNA + H2O = a 3'-end 3'-phospho-ribonucleotide-RNA + a 5'-end dephospho-ribonucleoside-RNA + H+. This reaction is a two-stage endonucleolytic cleavage to nucleoside 3'-phosphates and 3'-phosphooligonucleotides with 2',3'-cyclic phosphate intermediates.
Identifier: GO:0033897
Synonyms: acid ribonuclease activity; acid RNase activity; base-non-specific ribonuclease activity; Escherichia coli ribonuclease I' ribonuclease PP2 activity; non-base specific ribonuclease activity; nonbase-specific RNase activity
Parent terms: is a RNA endonuclease activity; is a phosphorus-oxygen lyase activity
